Set: abnormal body mass index
Species: Mus musculus (genes given as human orthologs)
Database: Harmonizome dataset MPO Gene-Phenotype Associations
Description: anomaloy in the average of a measure of weight for height compared to the control (Mammalian Phenotype Ontology, MP_0020182)
Link: http://www.informatics.jax.org/searches/Phat.cgi?id=MP:0020182
Set type: phenotype
Association: gene-phenotype associations from phenotyping studies of knockout mice
Measurement: association by various assays depending on phenotype

Genes (24):
- ADORA2A (adenosine A2a receptor)
- BBS2 (Bardet-Biedl syndrome 2)
- BCAM (basal cell adhesion molecule (Lutheran blood group))
- CISD2 (CDGSH iron sulfur domain 2)
- GAA (alpha glucosidase)
- GATM (glycine amidinotransferase)
- GCGR (glucagon receptor)
- GNAS (GNAS complex locus)
- GPD2 (glycerol-3-phosphate dehydrogenase 2)
- HTR2C (5-hydroxytryptamine receptor 2C)
- IL1R1 (interleukin 1 receptor type 1)
- LPAR1 (lysophosphatidic acid receptor 1)
- LTA (lymphotoxin alpha)
- PNPLA2 (patatin like domain 2, triacylglycerol lipase)
- PPARG (peroxisome proliferator activated receptor gamma)
- PRCP (prolylcarboxypeptidase)
- PREP (prolyl endopeptidase)
- PTP4A3 (protein tyrosine phosphatase 4A3)
- RB1 (RB transcriptional corepressor 1)
- SAMD4A (sterile alpha motif domain containing 4A)
- SDC3 (syndecan 3)
- SLC2A4 (solute carrier family 2 member 4)
- TNF (tumor necrosis factor)
- TWSG1 (twisted gastrulation BMP signaling modulator 1)
